Organism: Mus musculus
Source: Gene Ontology annotations
Aspect: biological process
Evidence codes: IEA electronic annotation; ISO sequence orthology

Genes annotated directly (4):
- Il12b (interleukin 12b): involved in, IEA; ISO
- Csf1 (colony stimulating factor 1 (macrophage)): involved in, IEA; ISO
- Il12a (interleukin 12a): involved in, IEA; ISO
- St6gal1 (beta galactoside alpha 2,6 sialyltransferase 1): involved in, ISO

Further genes annotated to more specific terms (152):
Ada, Adk, Ager, Aif1, Anxa1, Atad5, Bcl2, Bcl6, Blm, Bmi1, Btk, Btnl2, Card11, Carmil2, Ccdc88b, Ccl19, Ccl5, Ccr2, Ccr7, Cd1d1, Cd209a, Cd209c, Cd209e, Cd244a, Cd24a,
Cd274, Cd276, Cd28, Cd320, Cd38, Cd3e, Cd4, Cd40, Cd40lg, Cd46, Cd55, Cd55b, Cd59a, Cd59b, Cd6, Cd74, Cd80, Cd81, Cd86, Cdkn1a, Chrnb2, Clcf1, Coro1a, Csf1r, Dhps,
Dnaja3, Efnb1, Ephb2, Epo, Fadd, Fgf10, Foxp3, Gpam, Gpr183, H2-DMb1, H2-DMb2, Havcr2, Hes1, Hmgb1, Icosl, Ifng, Igf1, Igf2, Igfbp2, Ighd, Ighm, Il12rb1, Il12rb2, Il13, Il15,
Il18, Il1a, Il1b, Il2, Il21, Il23a, Il23r, Il2ra, Il4, Il5, Il6, Il6st, Il7, Irgm1, Irs2, Itgal, Jak2, Jak3, Lep, Mef2c, Mif, Mpl, Myd88, Nck1, Nck2,
Nckap1l, Nfatc2, Nr5a2, Pdcd1lg2, Peli1, Pnp, Ppp3ca, Prkcq, Prlr, Ptpn22, Ptprc, Pycard, Rasal3, Ripk2, Rps3, Sash3, Selenok, Shh, Slamf1, Slc39a10, Slc4a1, Slc7a1, Spn, Spta1, Stat5a,
Stat5b, Syk, Tac1, Tacr1, Tcf3, Tfrc, Tgfbr2, Ticam1, Tirap, Tlr4, Tlr9, Tnfrsf13c, Tnfrsf4, Tnfsf13, Tnfsf13b, Tnfsf4, Tnfsf9, Traf6, Tyk2, Vav3, Vcam1, Vtcn1, Wnt3a, Xcl1, Zap70,
Zfp335, Zp3

GO term: positive regulation of mononuclear cell proliferation
Any process that activates or increases the frequency, rate or extent of mononuclear cell proliferation.
Identifier: GO:0032946
Synonyms: up regulation of mononuclear cell proliferation; up-regulation of mononuclear cell proliferation; upregulation of mononuclear cell proliferation
Parent terms: is a regulation of mononuclear cell proliferation; is a positive regulation of leukocyte proliferation
Regulates: positively regulates mononuclear cell proliferation
Child terms with annotated genes: positive regulation of lymphocyte proliferation (154)
